Organism: Homo sapiens
Source: Rat Genome Database disease ontology annotations
Evidence codes: IAGP association of genotype and phenotype; ISS sequence or structural similarity

Genes annotated directly (1):
- ANO5 (anoctamin 5): IAGP from ClinVar; IAGP from OMIM; IAGP PMID:15124103; 19 more

Disease: gnathodiaphyseal dysplasia
An osteochondrodysplasia characterized by cementoosseous lesions of the jawbones, bone fragility, bowing/cortical thickening of tubular bones, and diaphyseal sclerosis of long bones that has material basis in heterozygous mutation in the ANO5 gene on chromosome 11p14.3.
Identifier: DOID:0111533
Synonyms: GDD; gnathodiaphyseal sclerosis; Levin syndrome 2; osteogenesis imperfecta, Levin type; osteogenesis imperfecta with unusual skeletal lesions
Parent terms: is a autosomal dominant disease; is a osteogenesis imperfecta; is a Jaw Abnormalities
